Organism: Mus musculus
Source: miEAA, GO Annotations indirect mature

microRNAs (101):
mmu-let-7b-5p mmu-miR-101a-3p mmu-miR-105 mmu-miR-10a-5p mmu-miR-10b-5p mmu-miR-1192 mmu-miR-122-5p mmu-miR-124-3p mmu-miR-129-1-3p mmu-miR-129-2-3p mmu-miR-132-3p mmu-miR-136-5p mmu-miR-149-5p mmu-miR-150-5p mmu-miR-153-3p mmu-miR-17-5p mmu-miR-1896 mmu-miR-1912-3p mmu-miR-1930-5p mmu-miR-1931 mmu-miR-1933-3p mmu-miR-1952 mmu-miR-19b-3p mmu-miR-201-5p mmu-miR-203-3p
mmu-miR-21a-3p mmu-miR-223-3p mmu-miR-24-3p mmu-miR-26a-5p mmu-miR-27a-3p mmu-miR-27b-3p mmu-miR-291a-3p mmu-miR-294-3p mmu-miR-295-3p mmu-miR-297a-5p mmu-miR-297b-5p mmu-miR-297c-5p mmu-miR-29a-3p mmu-miR-301b-3p mmu-miR-302a-3p mmu-miR-302b-3p mmu-miR-302d-3p mmu-miR-3058-5p mmu-miR-3064-3p mmu-miR-3064-5p mmu-miR-3066-5p mmu-miR-3072-3p mmu-miR-3085-3p mmu-miR-30e-5p mmu-miR-3103-3p
mmu-miR-3113-5p mmu-miR-324-3p mmu-miR-328-3p mmu-miR-329-3p mmu-miR-339-5p mmu-miR-340-5p mmu-miR-3471 mmu-miR-3473c mmu-miR-3473d mmu-miR-34b-5p mmu-miR-362-3p mmu-miR-362-5p mmu-miR-3971 mmu-miR-411-5p mmu-miR-425-5p mmu-miR-434-3p mmu-miR-448-3p mmu-miR-453 mmu-miR-466d-5p mmu-miR-466f-3p mmu-miR-466g mmu-miR-466i-3p mmu-miR-466i-5p mmu-miR-466k mmu-miR-466l-5p
mmu-miR-467f mmu-miR-495-3p mmu-miR-509-5p mmu-miR-5127 mmu-miR-532-3p mmu-miR-541-5p mmu-miR-590-3p mmu-miR-665-3p mmu-miR-669f-3p mmu-miR-669h-3p mmu-miR-669i mmu-miR-669j mmu-miR-669k-3p mmu-miR-673-5p mmu-miR-674-5p mmu-miR-692 mmu-miR-693-5p mmu-miR-706 mmu-miR-743a-3p mmu-miR-743b-3p mmu-miR-758-3p mmu-miR-7a-1-3p mmu-miR-7a-2-3p mmu-miR-7b-5p mmu-miR-9-5p
mmu-miR-96-3p

microRNA set: receptor internalization (GO:0031623)
